Organism: Homo sapiens
Source: Probes & Drugs

Targets (7):
- RET (ret proto-oncogene): biochemical pActivity 5.04
- PI4K2B (phosphatidylinositol 4-kinase type 2 beta): biochemical pActivity 4.0
- LRRK2 (leucine rich repeat kinase 2): biochemical pActivity 4.77
- PI4KA (phosphatidylinositol 4-kinase alpha): biochemical pActivity 4.0
- PI4K2A (phosphatidylinositol 4-kinase type 2 alpha): biochemical pActivity 4.0
- PI4KB (phosphatidylinositol 4-kinase beta): biochemical pActivity 4.0
- XDH (xanthine dehydrogenase): biochemical pActivity 4.52

Compound: Pyrazoloadenine
